Organism: Homo sapiens
Source: miEAA, miRTarBase mature

microRNAs (110):
- hsa-let-7a-5p
- hsa-let-7b-5p
- hsa-let-7c-5p
- hsa-let-7d-5p
- hsa-let-7e-5p
- hsa-let-7f-5p
- hsa-let-7g-5p
- hsa-let-7i-5p
- hsa-miR-103a-3p
- hsa-miR-107
- hsa-miR-1273h-5p
- hsa-miR-1283
- hsa-miR-130b-3p
- hsa-miR-139-5p
- hsa-miR-149-3p
- hsa-miR-150-5p
- hsa-miR-151a-5p
- hsa-miR-202-3p
- hsa-miR-2116-3p
- hsa-miR-218-5p
- hsa-miR-223-3p
- hsa-miR-25-3p
- hsa-miR-25-5p
- hsa-miR-30b-3p
- hsa-miR-3160-5p
- hsa-miR-3163
- hsa-miR-3183
- hsa-miR-3192-5p
- hsa-miR-32-5p
- hsa-miR-323a-3p
- hsa-miR-335-5p
- hsa-miR-3618
- hsa-miR-363-3p
- hsa-miR-3661
- hsa-miR-367-3p
- hsa-miR-3689a-3p
- hsa-miR-3689b-3p
- hsa-miR-3689c
- hsa-miR-374c-5p
- hsa-miR-3908
- hsa-miR-3942-5p
- hsa-miR-3945
- hsa-miR-425-5p
- hsa-miR-4253
- hsa-miR-4272
- hsa-miR-4307
- hsa-miR-4325
- hsa-miR-4327
- hsa-miR-4328
- hsa-miR-4424
- hsa-miR-4458
- hsa-miR-4482-3p
- hsa-miR-4490
- hsa-miR-4500
- hsa-miR-4520-2-3p
- hsa-miR-4529-3p
- hsa-miR-4535
- hsa-miR-4537
- hsa-miR-455-3p
- hsa-miR-4684-5p
- hsa-miR-4697-3p
- hsa-miR-4703-5p
- hsa-miR-4713-5p
- hsa-miR-4723-3p
- hsa-miR-4728-5p
- hsa-miR-4766-3p
- hsa-miR-4776-5p
- hsa-miR-4797-5p
- hsa-miR-490-3p
- hsa-miR-492
- hsa-miR-5003-3p
- hsa-miR-526b-5p
- hsa-miR-532-3p
- hsa-miR-545-3p
- hsa-miR-548ae-3p
- hsa-miR-548ah-3p
- hsa-miR-548aj-3p
- hsa-miR-548am-3p
- hsa-miR-548aq-3p
- hsa-miR-548c-3p
- hsa-miR-548j-3p
- hsa-miR-548x-3p
- hsa-miR-5582-3p
- hsa-miR-5694
- hsa-miR-601
- hsa-miR-6074
- hsa-miR-631
- hsa-miR-6499-3p
- hsa-miR-6516-5p
- hsa-miR-655-3p
- hsa-miR-659-5p
- hsa-miR-6740-5p
- hsa-miR-6755-3p
- hsa-miR-6769b-3p
- hsa-miR-6779-5p
- hsa-miR-6780a-5p
- hsa-miR-6785-5p
- hsa-miR-6799-5p
- hsa-miR-6861-3p
- hsa-miR-6862-5p
- hsa-miR-6883-5p
- hsa-miR-7106-5p
- hsa-miR-7111-3p
- hsa-miR-7159-3p
- hsa-miR-7703
- hsa-miR-7850-5p
- hsa-miR-7851-3p
- hsa-miR-92a-3p
- hsa-miR-92b-3p
- hsa-miR-98-5p

microRNA set: PDZD8
